# SETBP1 (SET binding protein 1)

Organism: Homo sapiens
Source: ChEA3 tissue library, muscle
Content: genes co-expressed with the factor in samples of this tissue

Co-expressed genes (300):
TNRC6C, NFIA, BICRAL, ARID1B, AFF1, SMARCA2, FHIP1A, FOXN3, HMCN2, ASH1L, USP24, NR3C2, NEB, SVIL, BRD10, VPS13D, CLASP1, MTMR3, KMT2C, CMYA5, SOX6, KIF1B, HLF, FILIP1L, UBN2,
PER2, CECR2, MRTFB, ZBTB44, OTUD7B, ZBTB16, DMD, CEP68, ZXDC, INSR, PPARGC1B, USF3, MAP4, PER3, ZC3H6, PCM1, ITIH6, KANSL1, MYPN, SORBS1, GTF2IRD2B, CH17-472G23.4, LRRC37A2, RALGAPA2, RYR1,
OBSCN, LIMCH1, KAT6B, LRRC30, ESR1, ZFYVE26, DDI2, TUT4, CLIP1, VWA8, B3GALNT2, EEF2K, RALGAPA1, CXCR6, THRB, TTN, TACC2, NRAP, AC013461.1, KIAA1217, SPATA31G1, CARINH, ANK2, TMCC1, RP11-766F14.2,
USP13, CNOT4, LONRF2, KALRN, ZNF423, NRDE2, ADCY2, TXLNB, PRDM2, FAM193A, MYOM2, ELF2, N4BP2L2, HERC1, MED13L, UBR2, ZNF33A, PPP1R9A, PRKAA2, UBR3, GIGYF2, RREB1, ZNF407, CEP350, RBSN,
ROCK2, PDE4DIP, PATJ, PKD1L1, DAPK2, AKAP9, MBNL1, HERC2, INO80D, PYGO1, DENND2C, CLASP2, TDRD3, ZBTB20, PPM1A, ZNF248, CASTOR2, RC3H1, ZZEF1, HIVEP2, ZYG11B, UNC13B, RP11-213G2.3, ZNF652, PPP1R3A,
HECTD1, GOLGA4, DNHD1, KLHL31, SSH2, RMND5A, CACNA1S, MAVS, NEU3, ANO5, STAG3, CPEB3, GCFC2, SHE, PLCL2, COL4A3, CREBBP, MTUS1, DOCK4, PPM1L, LARP4B, SOS2, SLCO5A1, EGF, EPHB1,
TSPYL6, C10orf71, PPP2R3A, RNF144B, SFMBT1, MARCHF6, AKAP6, WDR7, MAF, PPARA, SNX27, CIPC, MYBPC1, SPTB, ATP8A1, BCL2, PCBD2, KIF16B, SAR1B, HOMER2, UBAP1L, XIRP2, SYNPO2, SYNE2, SMYD4,
ATXN1, MTMR10, CDKAL1, RASGRP3, HECTD4, FBXO40, SLMAP, USP25, KLHL33, NCOR1, TNKS2, SECISBP2, HDAC4, SATB1, C1orf21, PTPN4, PIK3C2B, TTC23, GPATCH2L, ZFPM2, TMEM131L, ZNF366, ACOX1, SLC7A2, KIF13A,
NT5C1A, MYO18B, ABCA5, KAT6A, CIITA, SPDYE16, BLTP1, STYXL2, MARF1, TSC1, PLEKHM3, KLHL24, MED13, TMT1A, NBEA, SPPL2A, ACAP1, REV1, MPV17L, FBXW7, SMAD4, FANCC, TNRC6A, ZNF532, ATXN7,
KPNA4, PTPRB, RORA, RPS6KA3, ITGAD, TRDN, ATP1A2, VWF, MSL2, DYRK1A, EPC1, TBC1D4, ZFYVE9, HIPK3, ARHGAP10, PCNT, VPS13A, RGS9BP, STAG3L5P, KIAA0232, NUDT3, ZCCHC2, FYCO1, SAMD4A, GANC,
FRY, ACACB, OTUD4, AF121897.4, CRYBG3, KCNJ2, NR1D2, MAP2K6, TNRC6B, NHLRC2, TMEM14EP, EZH1, ABCC9, PDE4D, ATG14, AC096949.1, USP47, TLN2, MDN1, PDLIM3, PDE7A, RBM33, PLA2G4C, DIP2C, DIAPH2,
ELK4, ECPAS, CEP85, SYNM, ZNF236, PCMTD1, LDLRAD4, DTNA, KANSL3, TATDN2P3, TENT5C, MYLIP, MECP2, ANKRD39, SCAPER, LNPEP, MLYCD, AC002366.3, F8, PTPRM, MTPAP, MYOM3, LMOD2, ZNF91, PIAS2
